Thick skull base
Homo sapiens, Human Phenotype Ontology gene annotations

Identifier: HP:0002737
Synonyms: Increased thickness of bone of skull base; Increased thickness of skull base
Parent terms: is a Abnormal skull base morphology

Genes with this phenotype in their diseases (3):
- FLNA (filamin A): otopalatodigital syndrome type 1 (OMIM:311300)
- PTH1R (parathyroid hormone 1 receptor): metaphyseal chondrodysplasia, Jansen type (OMIM:156400)
- SLC4A2 (solute carrier family 4 member 2): osteopetrosis, autosomal recessive 9 (OMIM:620366, 1/1)
